Organism: Mus musculus
Source: miEAA, miRWalk GO mature

microRNAs (10):
- mmu-miR-34b-5p
- mmu-miR-7b-5p
- mmu-miR-19b-3p
- mmu-miR-15a-5p
- mmu-miR-340-5p
- mmu-let-7b-5p
- mmu-miR-24-3p
- mmu-miR-149-5p
- mmu-miR-301b-3p
- mmu-miR-181a-5p

microRNA set: GO0008080 n acetyltransferase activity
